negative regulation of I-kappaB kinase/NF-kappaB signaling (GO:0043124)
Homo sapiens, miEAA, GO Annotations mature

microRNAs (5):
- hsa-miR-15a-5p
- hsa-miR-15b-5p
- hsa-miR-16-5p
- hsa-miR-195-5p
- hsa-miR-497-5p
